A361
Homo sapiens, Enrichr library NCI-60 Cancer Cell Lines

Set type: genes highly expressed in a cancer cell line relative to other lines
Resource: http://biogps.org/downloads/

Genes (205):
MBP SH3BP5 NEDD4L MAGEA12 NR4A3 L1CAM MYO9B LPAR6 DUSP13B ANKRD28 HR GPM6B GNL3L WIPI1 NAV2 LOC92249 ALDH3B2 MAP4 PSMD1 SEPTIN4 SLC11A2 OSBPL1A SDC3 PDK4 MITF
CDH19 PPP5C RGSL1 ACSL3 PRKCD RNMT FKBP15 KLHL7 GYPC OLFM1 MAPT PMEL PLSCR1 SLC25A13 SEMA5A LTK MINDY2 EN2 SLC45A2 MERTK RIPK4 TNIK ST7 SIRPA PLK3
HPS5 GPR107 XYLB VPS26C AFF3 CDK2 TRIM62 GAPVD1 LTBP4 ITGA7 SF3A1 CTSL PRKAR1A FASTKD2 FZD9 ATP10A MYO10 BLTP2 PLP1 ADCY1 WASL SLC16A6 FBXL7 PDZRN3 POLR2E
TPP1 CSNK1G1 PRPF4 POU3F1 SIN3B HMBOX1 ZFYVE16 TOM1 SNCA FOSL2 TRIM32 BACE2 RAB27A DHX58 BICD2 TYRP1 LOC100293532 OPA1 PLAAT1 B3GAT1 GAD2 SAMM50 MECP2 RFPL2 CREB5
POFUT2 INVS VAMP3 NNT ST3GAL5 RAMP1 SFT2D2 SDHC DNM2 SMCP GABRA5 DYNLT3 RNF125 USP36 ITGB8 CTAG2 SLC6A8 FASTK GPR161 RER1 HLA-DOA GRB10 PLEKHA4 NXT2 BBX
GYS1 SHROOM2 AP3D1 DYNC1I1 TEX261 ZNF536 FBXO7 AHCYL1 PDX1 SUPT6H HUS1 TMEM259 TOLLIP TNK2 MOCOS PHACTR1 BET1L BAX PMS2P11 MFSD12 SLC39A6 MMP14 MDH1 COPA RHOQ
TRPV4 TEAD1 ARHGAP44 PAEP ITGA9 DUSP3 PSME3 PLXNA1 PRKD3 IGSF3 SPRED2 THEMIS2 SCLY SBF1 PDE4B ANTXR1 NF1 CREM MAD1L1 DMXL2 NCK2 GZMH CR1 SEPTIN7 SLC27A3
GRSF1 SKIC8 STXBP1 PROS1 SCARB2 TAF1C SEPTIN9 SGK1 RETSAT SLC41A3 ZNF394 BCAP29 APOLD1 TYRO3 G3BP2 MMP8 SEMA6D BIN3 KLF9 EGR3 DDX25 SLC19A2 SLC31A1 PLXNB2 SH2B3
ZBTB40 TRAF4 CEND1 CYTH3 SETX
